Organism: Bos taurus
Source: Gene Ontology annotations
Aspect: molecular function
Evidence codes: IBA biological aspect of ancestor; IEA electronic annotation; ISS sequence or structural similarity

Genes annotated directly (5):
- NLRP3 (NLR family pyrin domain containing 3): enables, ISS
- GPR161 (G protein-coupled receptor 161): enables, ISS
- RIPK2 (receptor interacting serine/threonine kinase 2): enables, ISS; IEA
- TICAM1: enables, IEA; IBA
- STING1 (stimulator of interferon response cGAMP interactor 1): enables, IEA; ISS

Genes annotated directly: enables, IBA; IEA (4):
CRK, HAX1, SCRIB, TRAF2

Genes annotated directly: enables, IEA (31):
- ABI1 (abl interactor 1)
- AXIN1 (axin 1)
- BANK1 (B cell scaffold protein with ankyrin repeats 1)
- CAPRIN1 (cell cycle associated protein 1)
- CARD9 (caspase recruitment domain family member 9)
- CDC42SE2 (CDC42 small effector 2)
- CRKL
- DOK7 (docking protein 7)
- FADD (Fas associated via death domain)
- HCLS1 (hematopoietic cell-specific Lyn substrate 1)
- IRAK1 (interleukin 1 receptor associated kinase 1)
- IRAK1BP1 (interleukin 1 receptor associated kinase 1 binding protein 1)
- IRS1 (insulin receptor substrate 1)
- IRS2 (insulin receptor substrate 2)
- MAVS
- NF2 (NF2, moesin-ezrin-radixin like (MERLIN) tumor suppressor)
- NLRP1 (NLR family pyrin domain containing 1)
- RIPK1 (receptor interacting serine/threonine kinase 1)
- SARM1 (sterile alpha and TIR motif containing 1)
- SH2B1
- SH2B2
- SH2B3
- SLA2
- STAP1
- STAP2
- STAT3 (signal transducer and activator of transcription 3)
- TAX1BP1 (Tax1 binding protein 1)
- TIRAP
- TRADD (TNFRSF1A associated via death domain)
- WWC1 (WW and C2 domain containing 1)
- WWC2 (WW and C2 domain containing 2)

Genes annotated directly: enables, IBA (9):
- SOCS7
- DOK1 (docking protein 1)
- ABI2 (abl interactor 2)
- TICAM2
- GAB1 (GRB2 associated binding protein 1)
- TRAF4 (TNF receptor associated factor 4)
- DOK3 (docking protein 3)
- BLNK (B cell linker)
- TRAF6 (TNF receptor associated factor 6)

Further genes annotated to more specific terms (26):
GNB2, GRB2, KSR1, GRB10, MAPK8IP1, MAPK8IP2, GAB2, MAPK8IP3, KSR2, SHANK1, NUP62, GNB3, LAT, DOK2, CD19, CDH5, IFNAR1, SPATA2, PIK3R1, SH3RF1, SPAG9, MAGI2, FRS2, LRRK2, IQGAP1,
GNB1

GO term: signaling adaptor activity
The binding activity of a molecule that brings together two or more molecules in a signaling pathway, permitting those molecules to function in a coordinated way. Adaptor molecules themselves do not have catalytic activity.
Identifier: GO:0035591
Synonyms: signaling protein recruiting activity; signalling adaptor activity
Parent terms: is a protein-macromolecule adaptor activity
Child terms with annotated genes: MAP kinase scaffold activity (8); JAK pathway signal transduction adaptor activity (1); signaling receptor complex adaptor activity (24)
